Organism: Homo sapiens
Source: Enrichr library KEA 2015
Set type: substrates of a kinase
Resource: http://amp.pharm.mssm.edu/Enrichr

Genes (131):
RAPGEF6, TFAP4, PDX1, NDEL1, CTTN, TMPO, NFATC3, CBX7, CDK11A, BCL2L11, ADCY9, PTPN7, CACNG2, AMPH, SLC9A1, XRN2, ARHGAP12, PSEN1, TP53, NES, ID3, RXRA, HCLS1, NFIC, H3-3B,
ADAM17, CDC25C, MFN2, MAPK10, SPTBN1, CAMK2D, CDC16, FOS, MAPKAPK2, BCL2L1, KIF22, MARK2, CRMP1, CLMN, JDP2, GJA1, MAPK8IP1, ELK3, IFI16, BAZ1B, DDX23, CDC20, SLBP, BMAL1, TOB1,
PURB, USP6NL, ZYX, JADE3, ADD2, ITSN1, ARHGEF6, NEUROD1, HSF1, GYS1, PNISR, KCTD15, SYN1, H3-3A, MCM2, TCF20, RPS6KB1, APLP2, ZNF217, PSMA5, STAT3, SH3BP5, ADD1, NFATC4, PPP1R1B,
RAPH1, HMGA1, ARID1A, NFATC2, RRN3, LCK, BICD2, KAT5, BCL2, MAPKAPK5, H2AX, DCX, PAK5, FOXO4, SRRM2, PAK1IP1, GFPT1, LMNB1, PCYT1B, USP24, CXADR, PLEC, EIF3G, PWP1, YWHAZ,
MAP4K4, JUN, FADD, ELK1, CTNNB1, EPS15L1, RFX1, SHC1, MAP2K2, NR3C1, ETS2, SEC24B, SLC6A4, RPS3, EEF2K, CCND1, SYN3, CDK13, RBM14, APP, FOSL2, STMN1, CNOT12, ABLIM1, MARK1,
MAP4, MYC, SYNPO, MAPK8, ATF2, MAPT

Gene set: MAPK9
